Organism: Homo sapiens
Source: Harmonizome dataset GeneRIF Biological Term Annotations
Set type: biological term
Association: gene-biological term associations from literature-supported statements describing functions of genes
Measurement: association by literature curation

Genes (60):
- ABCA4 (ATP binding cassette subfamily A member 4)
- ABCG1 (ATP binding cassette subfamily G member 1)
- AHR (aryl hydrocarbon receptor)
- ALK (ALK receptor tyrosine kinase)
- ANGPT2 (angiopoietin 2)
- ARF6 (ARF GTPase 6)
- ARMS2 (age-related maculopathy susceptibility 2)
- ATM (ATM serine/threonine kinase)
- BEST1 (bestrophin 1)
- BRAF (B-Raf proto-oncogene, serine/threonine kinase)
- C1QTNF5 (C1q and TNF related 5)
- C2 (complement C2)
- C3 (complement C3)
- CCR3 (C-C motif chemokine receptor 3)
- CD36 (CD36 molecule (CD36 blood group))
- CETP (cholesteryl ester transfer protein)
- CFB (complement factor B)
- CFH (complement factor H)
- CFI (complement factor I)
- CFP (complement factor properdin)
- COL18A1 (collagen type XVIII alpha 1 chain)
- CRP (C-reactive protein)
- CSK (C-terminal Src kinase)
- CX3CL1 (C-X3-C motif chemokine ligand 1)
- CX3CR1 (C-X3-C motif chemokine receptor 1)
- CYP4V2 (cytochrome P450 family 4 subfamily V member 2)
- DLL4 (delta like canonical Notch ligand 4)
- ELN (elastin)
- FCGRT (Fc gamma receptor and transporter)
- GLB1 (galactosidase beta 1)
- GNA11 (G protein subunit alpha 11)
- GNAQ (G protein subunit alpha q)
- GUCY2D (guanylate cyclase 2D, retinal)
- HMGB1 (high mobility group box 1)
- HTRA1 (HtrA serine peptidase 1)
- IGHE (immunoglobulin heavy constant epsilon)
- KLF5 (KLF transcription factor 5)
- LOX (lysyl oxidase)
- MAP2K1 (mitogen-activated protein kinase kinase 1)
- MAPK1 (mitogen-activated protein kinase 1)
- MMP2 (matrix metallopeptidase 2)
- MMP9 (matrix metallopeptidase 9)
- NF2 (NF2, moesin-ezrin-radixin like (MERLIN) tumor suppressor)
- PROK1 (prokineticin 1)
- PRPH2 (peripherin 2)
- PTEN (phosphatase and tensin homolog)
- PTPRB (protein tyrosine phosphatase receptor type B)
- RPE65 (retinoid isomerohydrolase RPE65)
- SERPINF1 (serpin family F member 1)
- SERPING1 (serpin family G member 1)
- SIRT1 (sirtuin 1)
- SNAI1 (snail family transcriptional repressor 1)
- SOD2 (superoxide dismutase 2)
- TEK (TEK receptor tyrosine kinase)
- THBS1 (thrombospondin 1)
- TLR3 (toll like receptor 3)
- TMEM107 (transmembrane protein 107)
- TOMM40 (translocase of outer mitochondrial membrane 40)
- VEGFA (vascular endothelial growth factor A)
- VEGFC (vascular endothelial growth factor C)

Set: choroidal
